astrocyte projection
Sus scrofa, Gene Ontology annotations

A prolongation or process extending from the soma of an astrocyte and wrapping around neurons.

Identifier: GO:0097449
Synonyms: astrocyte process
Parent terms: is a glial cell projection
Child terms with annotated genes: astrocyte end-foot (5)
Aspect: cellular component
Evidence codes: IEA electronic annotation

Genes annotated directly: located in, IEA (4):
KCNJ10, PINK1, ATP1B2, GFAP

Further genes annotated to more specific terms (3):
- CLCN2 (chloride voltage-gated channel 2)
- HEPACAM (hepatic and glial cell adhesion molecule)
- MLC1 (modulator of VRAC current 1)
